GO term: extrinsic component of omegasome membrane
Species: Schizosaccharomyces pombe
Database: Gene Ontology annotations
Description: The component of the omegasome membrane consisting of gene products and protein complexes that are loosely bound to one of its surfaces, but not integrated into the hydrophobic region.
Identifier: GO:0097629
Synonyms: extrinsic to omegasome membrane
Parent terms: is a extrinsic component of organelle membrane; part of omegasome membrane
Aspect: cellular component
Evidence codes: IBA biological aspect of ancestor

Genes annotated directly (1):
- atg14 (protein Atg14): is active in, IBA
